Organism: Homo sapiens
Source: Alliance of Genome Resources disease annotations
Evidence codes: IAGP association of genotype and phenotype

Associated genes (1):
- CSF3R (colony stimulating factor 3 receptor): implicated, IAGP

Disease: severe congenital neutropenia 7
A severe congenital neutropenia characterized by onset of recurrent infections in infancy or early childhood, peripheral neutropenia but normal granulocyte maturation in the bone marrow that has material basis in homozygous or compound heterozygous mutation in the CSF3R gene on chromosome 1p34.3.
Identifier: DOID:0112129
Synonyms: autosomal recessive severe congenital neutropenia 7; autosomal recessive severe congenital neutropenia due to CSF3R deficiency; SCN7
Parent terms: is a severe congenital neutropenia; is a autosomal recessive disease
